uses
Homo sapiens, Harmonizome dataset GeneRIF Biological Term Annotations

Set type: biological term
Association: gene-biological term associations from literature-supported statements describing functions of genes
Measurement: association by literature curation

Genes (175):
ADRB2, AGO1, AGO2, AKT1, APC, APC2, APCS, APOE, APP, AQP2, ASF1A, ATAT1, BAG3, BAK1, BIRC5, BMP15, BMPR1B, BRCA1, BST2, C5AR2, CALCOCO1, CCL7, CCNB1, CCR5, CD14,
CD1D, CD28, CD46, CDK1, CERK, CFH, CHAF1B, CHUK, CLTA, CMKLR2, CPEB4, CTNNB1, CUL4A, CUL4B, CXCL12, CXCR1, CXCR2, CXCR4, CYP19A1, DCLRE1C, DDB1, DDX21, DDX6, DYNLL1, E2F1,
EIF2AK2, EPS15, ERBB2, EWSR1, F2RL3, F7, FADD, FCAR, FCGR1A, FGFR2, FIBCD1, FYN, G6PD, GATA6, GLI1, GP6, GPNMB, GSK3A, GSK3B, GTF2H4, HIRA, HSPD1, HTT, IAPP, IDO1,
IFIH1, IGF1, IKBKB, IL10, IL15, IL1B, IL5, INO80, IRF5, LEP, LEPR, LGMN, LILRB2, LIN28A, LRP1, MAP2K5, MAPK1, MAPK3, MAPT, MBD4, MCAM, MDM2, MECP2, MIR34A, MPG,
MTA1, MYCN, MYO9B, NCOA2, NEWENTRY, NFKB1, NPR3, NTS, OGT, OR51D1, OR51E1, OR52I1, OR52I2, OR52M1, OR6V1, OR9A2, OSM, PAF1, PEBP1, PFKFB4, PLCB3, PLEK2, PNPT1, POLA1, POLG,
POLK, POLL, POU1F1, PRKCA, PRKCB, PRKN, PRL, PROS1, PSMD4, RACK1, RB1, RBBP4, RCC1, REEP2, RHEB, RLN1, RNASEH1, RNF20, RPS19, S1PR4, SDC1, SETP14, SLC44A1, SMPD1, SSBP1,
STOML2, TDO2, THAP1, THAP7, TLR1, TLR2, TLR4, TLR6, TLR7, TP53, TRAF2, TRAF3, TRAF6, TUT4, TUT7, TXN, UBE2W, UGT3A1, UIMC1, UNG, USP5, VPS4A, WDR1, WNT5A, YY1
